Disease: alpha 1-antitrypsin deficiency
Species: Saccharomyces cerevisiae S288C
Database: Alliance of Genome Resources disease annotations
Description: A plasma protein metabolism disease that has material basis in defective production of the protease inhibitor alpha 1-antitrypsin (A1AT), leading to decreased A1AT activity in the blood and lungs, and deposition of excessive abnormal A1AT protein in liver cells.
Identifier: DOID:13372
Synonyms: A1ATD; AAT deficiency; alpha 1-antitrypsin deficiencies; alpha-1-antitrypsin deficiency, autosomal recessive; alpha-1 protease inhibitor deficiency; Alpha-1 Related Emphysema
Parent terms: is a plasma protein metabolism disease; is a liver disease; is a lung disease; is a Subcutaneous Emphysema
Evidence codes: ISS sequence or structural similarity

Associated genes (1):
- HRD1 (E3 ubiquitin-protein ligase HRD1): implicated, ISS based on SYVN1 (Hsa) PMID:28617828
